Organism: Homo sapiens
Source: Harmonizome dataset CCLE Cell Line Gene Expression Profiles
Set type: cell line
Association: gene-cell line associations by differential expression of gene across cell lines
Measurement: gene expression by microarray

High expression (723):
LOC284632, SLC25A27, FAM81A, SHCBP1L, TDRD6, HCK, ASZ1, WEE1, CYP39A1, ZBTB2, SWAP70, WASF2, PHTF2, PKHD1L1, SP140, MS4A1, BUB1B, RTKN2, FBXO43, MYADML2, CETN1, ZNF318, MYO1E, ANKRD44, RRAS2,
FCRL2, DKFZp434L192, KATNAL2, SS18, DNHD1, FCRL3, CCDC110, NLRP7, MIR600HG, C6orf62, MYO9A, TAF4B, DTNBP1, MCM3, GMEB1, SHLD1, DAXX, BCL7A, UBR5, BRD2, CCDC69, FAM167A-AS1, KBTBD8, ACTR2, PRP4K,
TIMELESS, POLH, NUP153, AKAP13, C6orf89, NCR2, LOC100128164, STAG3, LMO4, HS2ST1, CLDN23, CAAP1, DESI2, TRAPPC14, CUX1, LOC400958, GON7, GPR34, TRIM26, RIPOR2, BICRAL, SRPK1, FKBP5, PRTG, PFDN6,
RNGTT, CCDC167, LOC100506351, DENND4A, PRDM2, LOC100505622, PEX6, CUL3, HLA-DMB, AQP4-AS1, IGKV1D-8, FAM53B, TULP2, CDK13, NCOA3, SNRNP48, RRM2B, PRDM15, VCPKMT, WAPL, PYHIN1, ZNF76, HCG27, FCRL1, INPP5B,
OSBPL10, ZCCHC7, CCHCR1, LNPEP, HCFC1, CUX2, TRAV13-1, HDAC1, REL, SGO1, BMF, LCOR, RGS13, TLK1, GPR82, ZFAND4, DCAF1, GNA13, SLC35D4, ABI1, EQTN, KIFC1, UBE2R2, OR2C3, ATF6B,
ABCF1, VAV2, LOC150051, ANKRD26, RBM6, WDR46, GMDS, ZNF451, TASOR2, TRA2A, HCG18, TAF11, MATN1, ST7-OT4, CDK14, TOPORS, SMIM14, COPG2, SAMD12, LOC286149, SEC62, LTB, ARGLU1-DT, IFNLR1, TAF8,
GPANK1, RAB3GAP2, TFEB, MRPS18B, OTOS, HLA-DOB, ZNF589, SKIC2, FAM169BP, C1orf220, FANCD2, SIRT5, DOCK8, ZNF572, STRBP, RSBN1L, NLRC4, RRH, AQP4, TCL1B, FAM9C, DDI1, IRAK4, CHI3L2, FLJ38717,
CNR1, EWSR1, USP34, USP7, ACADM, KYAT1, CAMK1D, LYN, EPS15L1, S100Z, RASGRP3, GRAP, ZKSCAN4, TMEM64, TCF19, LINC03040, C6orf47, STK4, OR2H1, CBLB, RRP7A, RBM15, DTX1, RFC3, UBE2G1,
CARF, ZKSCAN5, ZNF107, TSLIG1, CWF19L1, TAS2R8, MRPS27, ZC3H12D, YY1, EHD1, LOC100506379, PRKDC, OR1J4, PLEKHA2, GMIP, BLOC1S6, ARHGAP25, CTR9, KNL1, CXCR5, EPPIN, CDC5L, RERE, RPLP2, PTPRC,
ASB2, PVRIG, SP110, RAD17, CHIT1, KCTD20, PDE6B, TRIM39, EYA3, SOBP, BTNL9, CD83, CD72, ZSCAN30, KCTD7, MPLKIP, TAF1L, VARS1, EIF4G3, KRTAP4-6, GCSAM, ELF1, E2F5, DENND5B, PBX2,
LINC00487, LOC100505549, TMPO, WDTC1, LOC100130872, NAPSB, FBXO10, STIM2, CCM2, SYNE2, KCNJ1, IL21, TENT5D, LOC100507006, UBE2J1, CYP2C19, METTL21EP, SMAD5, CLSPN, ZNF501, ZBTB1, LOC283693, RALGPS2, SERPINB9, EHMT2,
CYTH1, LOC100128993, HRK, SETD2, RABGAP1L, NIN, TAS1R2, IMPG1, RNF8, DCAF17, KRIT1, PIF1, NAP1L4, FAM111A, B3GNT7, BPNT1, MRPS18A, STX7, TLR6, PRR23E, ZNF804A, NFKBID, DMXL1, SPO11, GUCA1B,
PRIM2, MEN1, PMS2P1, ADAM20, LSM2, COL4A3, LOC100507391, LINC02877, MAPK10, LYRM4, ZBTB22, LOC283038, CD38, ZNF169, DNAJC5B, TRAV13-2, CD79B, HLA-DOA, GRHPR, CCDC138, SPAG11B, UPF3A, NSD1, LOC100506274, CD37,
MYH11, ANKRD13A, FCRL5, EAF2, PLEKHF2, ZNF41, RLN1, TLR9, MGC16142, TRRAP, XPO5, CARD11, SLC2A4, SPIB, SLC43A2, TLR1, BTLA, CLPB, IGHD, FLJ16779, CBL, OR2M4, STAP1, CYP2R1, C16orf82,
GLRA3, NIBAN3, ZNF101, OR8B2, GABPA, NEK6, MEX3C, RRM1, FDXACB1, RHBDD1, NCBP1, ACY3, HLA-DRB6, AQP8, ITGAL, KDM4C, DARS1, LOC100507501, SNORA72, NOL12, TAGAP, CENPQ, HUS1B, E2F8, MRPS31,
FCRL4, SSH2, BAG6, MSH6, AFF2, UPP2, SEL1L3, TIAM2, DYM, GPLD1, SLC6A16, ZNF680, CNR2, MLNR, LAMTOR4, ATAT1, PRDM10, ORC2, POLR1HASP, BTG2, FKBPL, UMOD, PILRB, IL4R, SEMA4A,
SIPA1L3, CDHR3, CXXC1, SMARCB1, WDR76, ELL3, POLR2D, PALD1, ILF3, CD79A, PTAFR, GABRR2, TRIM38, RMC1, DEPTOR, GMNN, PER2, DDX17, OR52D1, TMEM131L, APPL1, PLCG2, DMD, EEPD1, MAST3,
PCA3, GOLGA2P5, CD52, MAPK14, HSD3B2, SCAF4, MKI67, NUP210L, CLDN19, PHF8, CYB561A3, LOC440117, LINC03122, PTPRCAP, TCF3, IRF8, CSK, TRIM66, CCDC78, EPC1, ZKSCAN3, BACH2, TNFRSF13C, COX15, CRHBP,
CD80, BIRC6, ASB11, BMP3, PARN, STAU2, SHISAL2A, IGLV3-25, VARS2, S1PR2, SH2B2, CCR6, MTRF1, CBFA2T3, TFDP1, HLA-DQB1, GM2A, ARGLU1, NADK, ALOX5, PDCD4, ALDH5A1, CD27, OSBPL11, LSM14A,
C9orf40, LOC730236, KCNMB2, RELL2, LOC339352, GRK4, UBTF, LOC100506431, JAML, USP49, ZNF701, ZSCAN16, IL40, ENPP3, SKA1, LOC283070, FUBP1, APBB1IP, PPP2R5D, ST6GAL1, MED23, ASB15, PIAS2, CD22, LY6G5B,
ANKRD36BP2, ZNF653, RDM1, SAMD1, ZNF273, GPR180, IKZF2, SERPINA9, MCM4, SLC9A7, CNTRL, INVS, HASPIN, CYBB, MDC1, HVCN1, CDC42SE2, SAFB, REV1, EXOC2, PPHLN1, BEND3, CD200R1, OR1F2P, LOC157273,
ZPBP2, HTRA4, IGHM, RASGEF1B, TIGIT, POU1F1, ZNF184, PEX1, TAS2R50, WDR41, RTN4IP1, NAPSA, TRABD, TBL1XR1, BAZ1B, UPF1, LINC00427, HLA-DPA1, OR2J3, PKDREJ, BRS3, SPATA45, GALP, BCL6B, CEACAM8,
PTEN, MED20, LOC100506302, MTMR8, LCT, CDKAL1, UIMC1, RAPGEF6, NLRC3, CD86, TXLNB, LINC02909, WAS, BCAS4, DNPH1, HLA-DMA, ITPRIPL1, KMO, TRAV36DV7, TTLL13, PP12613, RFTN1, FOXO1, NEK8, AIM2,
ZBTB14, CSNK2B, ACTR3, OTC, ZNF385B, CD300LG, TLR10, RBM48, PDAP1, ABT1, MTHFR, LOC100507616, NAV2-AS4, HTATSF1P2, N4BP3, CATSPER2, ZNF232, MYBBP1A, TYSND1, IRAG2, RXRB, GPR15, WDCP, NSUN5, OARD1,
GTPBP10, RHOBTB2, USP6NL, GGA1, VNN2, LRBA, RAD51B, DDX54, MDH1, RASAL1, PAK1IP1, FANCA, NOP14, LOC100129034, SPEN, PARG, EML6, KDM1B, NAA16, ZNF608, YTHDC2, BCL6, HLA-DRA, ZNF137P, CUTC,
ZNF655, CHRNA6, P2RY12, IKZF3, UBAP2, WRNIP1, ORC1, IFNA2, FOXN3, ZNF407, RBM12, HNRNPCL1, PDS5B, STK17A, RELB, EPM2A, CD2BP2, NAA38, NSUN5P1, TBC1D22A, MCM7, CCDC28B, UGT2B17, SLC25A32, HAVCR2,
LHFPL2, MAFG-AS1, FANCM, HLA-DQA1, IL17RB, SORL1, MFAP1, PTPN22, GINS4, ZC3H4, WDHD1, SNX22, NPHP3-AS1, CMTR1, ARFGEF1, P2RX5, PRRC2A, RIC1, CCDC174, NOL7, MAPDA, TAS2R1, MIDEAS, TMEM243, SMIM20,
KERA, ZBTB5, DHX16, FCHSD1, CRLF3, FCRLA, KLHDC3, WDFY4, BEND4, RNF38, CD2AP, TTC9, NUSAP1, RAPGEF1, GGA2, CARNMT1, PLG, RBBP8, PCED1B, CRIP3, SMARCC1, RPS6, ARF6, LRTM3, PELI1,
MOB2, ASF1B, ELP6, CENPH, IGKC, SMARCA4, RAB30, ADAP2, CORO1A, EIF3A, CIMIP4, KIF11, CYP7A1, HLA-DQB2, BRWD3, SPRING1, KIF15, PCDHGA10, GARIN2, PSMG4, GEN1, KCNE5, KHDC1

Low expression (276):
CRADD, ATN1, IQCE, ZMYND11, HEATR6, SEC24B, SARAF, LOC100129361, ABHD12, RNPEP, LAPTM4A, ANXA2P2, RIC8B, DRC12, PTTG1IP, DCTN6, ALDH4A1, GRINA, CARD19, NFIC, APMAP, ANKRD18A, RAB9A, LEPROTL1, HSP90B1,
ENTPD6, DSTN, AGPAT2, EXT2, FTH1, H1-10, DNPEP, TSPAN17, KIFBP, BBS1, UXS1, FBXO3, LMAN2L, ONECUT3, CEP70, ICMT, BCAP31, FAIM, SLC7A9, PEPD, CTSB, ALKBH3, CTBP2, VPS37B, RNF213,
NENF, SOCS6, CTDSP2, NDUFC2, CD59, BAIAP2, TXN, TMEM184B, ZNF112, ST3GAL4, MT2A, PIGY, RNF11, RHOC, CREB3L2, VPS54, SUB1, FNDC3B, LRP5, TWSG1, B3GALNT2, ACSS2, ANXA4, AGPAT3, TNRC6C,
CES1P1, SIGLEC9, LIMD1, ITGB5, FHIP2B, TTC38, PDE6A, NDRG1, FBXO2, CRYBA1, CCDC125, NRBP2, SUOX, CLCN2, CDC42BPA, ARRDC4, PYGB, GALNT2, CDC42BPB, P4HA3, KCTD3, TPRG1L, NOL3, ACOT7, ABCB9,
TMEM165, YBX3, SCARB2, DDX47, GNPTG, CLOCK, COMT, VPS26B, ZNRF1, BCR, KIAA0930, WASL, DUSP1, CD99, GTF2IRD1, NXF3, CUEDC1, CD151, SURF4, TSPAN3, PSAP, TXNRD2, GPHN, MSRB2, USP46,
RNF130, TRIM44, SYNJ2BP, MOV10, RNF24, PFDN4, TMBIM1, MED21, ZCCHC13, MATCAP2, PIGG, CBY1, ACER3, DLGAP4, CREBL2, ZNF362, ENGASE, CCNQ, LY6E, TANC1, EXTL3, SLC35B1, ARHGEF38, LEPROT, ASAP1,
PRXL2B, S100A1, LDLRAP1, LUZP1, ZFTRAF1, SLC22A5, ARHGEF25, STK3, POGLUT3, LAMP2, NECTIN2, SEPTIN8, CNIH4, ZNF629, ZMIZ1, TBC1D16, CRTC3, RAPGEF2, ETV6, JUN, CASP5, WDFY1, MYADM, EXD2, YES1,
GSTO1, INPP5A, CST3, NINJ1, CMTM4, HPCAL1, VN1R1, NMT2, DTX3L, TNFRSF1A, NCK2, NIBAN2, SEMA4C, SELENON, S100A6, HEBP1, BCL2L2, DOCK7, SAXO5, DUSP16, CYFIP1, HIPK2, CLIP1, ATP6V1E1, TACC2,
CACNB3, SMCO4, NDFIP1, PIEZO1, MIMS2, HS3ST6, WSB2, ZNF205, GSE1, PICK1, POMGNT2, PLA2G1B, POMGNT1, KRT13, UBE2F, VMP1, ANKRD50, DNAJC1, RBP4, PPP2CB, CPD, POPDC1-AS1, ZNF57, MOK, LOC100506530,
ATRAID, PEX11G, SERPINH1, DPCD, PHKG1, VTCN1, INPP1, CDK2AP1, ARHGEF11, BMAL1, PELI3, LRATD2, AGAP3, TGIF1, H1-8, BRD3, XBP1, C11orf68, MGMT, MDFI, CPN1, RUSC2, DVL1, FOXJ2, TRIM8,
EPN2, LINC00208, C1QTNF4, P4HA2, TUBA8, RER1, TMSB10, PPP1R26, ZCCHC14, NOTCH1, IFT43, SELENOW, FUCA2, MID1IP1, LOC728024, LRRC47, PARP12, ANXA2, CMTM1, ITM2C, VPS37C, ZC3H12C, RTN4, MIR23AHG, PCGF2,
DRC4

Set: SUDHL6
